Organism: Drosophila melanogaster
Source: TFLink, small-scale evidence

Targets (3):
- Or67c (Odorant receptor 67c): electrophoretic mobility shift assay [REDfly]; PMID 20965965, 22427741
- Or98a (Odorant receptor 98a): electrophoretic mobility shift assay [REDfly]; PMID 20965965, 22427741
- Or7a (Odorant receptor 7a): electrophoretic mobility shift assay [REDfly]; PMID 20965965, 22427741

Transcription factor: Xbp1 (X box binding protein-1)
